Organism: Homo sapiens
Source: Harmonizome dataset CTD Gene-Disease Associations
Set type: disease
Association: gene-disease associations by manual literature curation
Measurement: association by literature curation

Genes (14):
- AZGP1 (alpha-2-glycoprotein 1, zinc-binding)
- PIP (prolactin induced protein)
- IL13 (interleukin 13)
- MET (MET proto-oncogene, receptor tyrosine kinase)
- CFTR (CF transmembrane conductance regulator)
- PPP1R9B (protein phosphatase 1 regulatory subunit 9B)
- TNF (tumor necrosis factor)
- IL6 (interleukin 6)
- CXCL8 (C-X-C motif chemokine ligand 8)
- ABCB11 (ATP binding cassette subfamily B member 11)
- IL4 (interleukin 4)
- MMP9 (matrix metallopeptidase 9)
- TIMP1 (TIMP metallopeptidase inhibitor 1)
- CYP3A4 (cytochrome P450 family 3 subfamily A member 4)

Gene set: Sinusitis
A paranasal sinus disease involving inflammation of the paranasal sinuses resulting from bacterial, fungal, viral infection, allergic or autoimmune issues. Symptoms can include fever, weakness, fatigue, cough and congestion. There may also be mucus drainage in the back of the throat, called postnasal drip. (Human Disease Ontology, DOID_0050127)
Link: http://ctdbase.org/detail.go?type=disease&acc=MESH:D012852
